Set: Retroperitoneal fibrosis
Species: Homo sapiens
Database: Enrichr library Rare Diseases GeneRIF ARCHS4 Predictions
Set type: genes associated with a disease
Resource: https://www.ncbi.nlm.nih.gov/gene/about-generif

Genes (200):
SIRPA, GPR84, TMEM127, SLAMF7, N4BP1, NFKBIE, ADGRE2, ARAP1, LITAF, CTSS, ADAMDEC1, PILRA, ABCD1, LGMN, HELZ2, ICAM1, CTSH, PPP1R18, MVP, CHST15, FOSL2, VSIG4, ADA2, RAPGEF1, BCL3,
CASP5, CD68, CD40, NOD2, OGFR, CH507-9B2.1, FCGRT, LAP3, VASP, CMKLR1, ITGAX, MYO9B, IL27, NCF2, CREG1, CTSB, CD4, DRAM1, PTGS2, GBP2, RELB, C1QC, CD14, IFI30, DHX58,
SQOR, CD86, LGALS9, SOCS1, IER3, SLC2A6, RAB20, METRNL, PLEKHO2, OSCAR, HCK, CHST11, PTPN1, C1QA, LAPTM5, TYMP, LHFPL2, AQP9, PRKCD, STAT6, PIK3R5, RASSF4, ADORA2A, LYN, TNIP1,
RAB7B, LILRB2, IL1RN, NUCB1, SECTM1, AMPD3, DENND5A, FPR3, CXCL8, MMP9, C3AR1, NINJ1, ARHGEF11, STAB1, PARP12, EHD1, IRF5, B4GALT5, STK40, NPL, USP12, SBNO2, LILRB4, CCR1, SERPINB2,
PTAFR, RPS6KA1, CSF1R, CD163, ZNFX1, MSC, GRN, PLEKHM2, SOD2, FLVCR2, NFKB1, SPHK1, IFNGR2, UNC93B1, CYTH4, MAPKAPK2, OASL, TLR2, CYBB, TLR8, TNFAIP2, CTSL, PLA2G7, MAN2B1, IL10RA,
CAPG, GAA, GNAI2, PIM3, GPR132, TICAM1, GRINA, PIK3AP1, ACSL1, CXCL3, TRAF1, GNS, SLC15A3, SPSB1, GRAMD1A, CCRL2, PFKFB3, ELF4, MGAT1, MOB3C, SRC, ADPRH, LILRB5, TCIRG1, LACTB,
CXCL16, ARHGEF2, RNF19B, LILRB3, SIGLEC1, LCP2, C5AR1, CCR5, TMBIM1, CD274, IRAK2, TYROBP, CHMP4B, SLC43A2, OGFRL1, CCL3L3, NIPAL4, MMP19, THEMIS2, CTSZ, TNFRSF14, SOCS3, FTL, TAP1, TNFRSF1B,
PSAP, SIGLEC9, NFKB2, EMILIN2, ZC3H12A, RIPK1, CTSD, TOM1, AP5B1, SPI1, EFHD2, PLAUR, CEBPB, LILRB1, LAMP1, RAB35, TRIM25, ARHGAP31, FMNL3, PLEKHO1, GM2A, ACP5, STX11, ELL, SUSD6
